Organism: Homo sapiens
Source: Harmonizome dataset PFOCR Pathway Figure Associations 2023
Set type: pathway

Genes (24):
ALDOA, SLC7A1, CDA, GNPDA1, G6PD, SEPTIN2, WARS1, SEPTIN9, VIM, ARHGAP1, PTPN1, MMP7, TGM2, FUT8, CS, CLIC4, SLC4A3, PXN, MAP4, MAP1B, VPS4A, FOSL2, GYS1, BCAT2

Set: PMC3093880__F8
miR-122 and liver-related functions and diseases (Pathway Figure Optical Character Recognition, )
Study: PMC3093880
Link: https://pfocr.wikipathways.org/figures/PMC3093880__F8.html
